Organism: Saccharomyces cerevisiae S288C
Source: Saccharomyces Genome Database phenotype annotations

Genes whose perturbation gives this phenotype (2):
- CUP1-1 (metallothionein CUP1-1): overexpression, classical genetics PMID:3536930
- CUP1-2 (metallothionein CUP1-2): overexpression, classical genetics PMID:3536930

Phenotype: resistance to chemicals: increased (copper(2+))
Parent terms: is a resistance to chemicals: increased
